Organism: Drosophila melanogaster
Source: Gene Ontology annotations
Aspect: biological process
Evidence codes: IBA biological aspect of ancestor; IDA direct assay; IMP mutant phenotype

Genes annotated directly (4):
- Herc4 (HECT and RLD domain containing E3 ubiquitin ligase 4): involved in, IMP PMID:26508789
- smo (smoothened): involved in, IDA PMID:17658259
- Stacl (Stac-like): involved in, IBA
- Sumo (Small ubiquitin like modifier): involved in, IMP PMID:26508789

Further genes annotated to more specific terms (3):
- Crag (Calmodulin-binding protein related to a Rab3 GDP/GTP exchange protein)
- Rab11 (Rab11)
- Klp61F (Kinesin-like protein at 61F)

GO term: positive regulation of protein localization to plasma membrane
Any process that activates or increases the frequency, rate or extent of protein localization to plasma membrane.
Identifier: GO:1903078
Synonyms: positive regulation of protein localisation in plasma membrane; positive regulation of protein localization in plasma membrane; up regulation of protein localisation in plasma membrane; up regulation of protein localization in plasma membrane; up regulation of protein localization to plasma membrane; up-regulation of protein localisation in plasma membrane
Parent terms: is a regulation of protein localization to plasma membrane; is a positive regulation of protein localization to cell periphery; is a positive regulation of protein localization to membrane
Regulates: positively regulates protein localization to plasma membrane
Child terms with annotated genes: positive regulation of Golgi to plasma membrane protein transport (3)
